POTEKP (Homo sapiens): relations recorded in curated interaction databases

POTEKP interacts with ACTA2 (BioGRID) [PMID 33961781]; ACTB (BioGRID) [PMID 33961781]; ADARB1 (BioGRID) [PMID 32433965]; ANLN (BioGRID) [PMID 31586073]; ARMC10 (BioGRID) [PMID 33961781]; ARRB1 (IntAct) [PMID 17620599]; ARRB2 (IntAct) [PMID 17620599]; AURKB (BioGRID) [PMID 31586073]; BACH1 (IntAct/BioGRID) [PMID 28514442, 33961781]; BMI1 (IntAct) [PMID 34316702]; BTK (IntAct/BioGRID) [PMID 21080425]; CCDC198 (IntAct/BioGRID) [PMID 26186194, 28514442, 33961781]; CDCA5 (BioGRID) [PMID 22939629]; CDYL (BioGRID) [PMID 33961781]; CHMP4B (BioGRID) [PMID 31586073]; CIT (BioGRID) [PMID 31586073]; COBL (IntAct/BioGRID) [PMID 28514442, 33961781]; COX15 (IntAct) [PMID 29128334]; CUL4B (BioGRID) [PMID 28225217]; CYB5R3 (BioGRID) [PMID 31536960]; DAZL (BioGRID) [PMID 33961781]; DBN1 (BioGRID) [PMID 33961781]; DLD (IntAct) [PMID 29128334]; DLST (IntAct) [PMID 29128334]; DNM1L (IntAct) [PMID 29128334].
POTEKP interacts with DST (BioGRID) [PMID 22939629]; ECT2 (BioGRID) [PMID 31586073]; ELAVL1 (BioGRID) [PMID 19322201]; ERBB3 (IntAct/BioGRID) [PMID 24189400]; ERRFI1 (IntAct/BioGRID) [PMID 24189400]; ESR2 (BioGRID) [PMID 29509190]; FAM120AOS (BioGRID) [PMID 33961781]; GC (IntAct/BioGRID) [PMID 28514442, 33961781]; HERPUD1 (BioGRID) [PMID 31699956]; HEXIM1 (BioGRID) [PMID 29845934]; HSD17B10 (IntAct) [PMID 29128334]; JUN (IntAct) [PMID 25609649]; KIF14 (BioGRID) [PMID 31586073]; KIF20A (BioGRID) [PMID 31586073]; KIF23 (BioGRID) [PMID 31586073]; LARP7 (BioGRID) [PMID 29845934]; LGR4 (BioGRID) [PMID 24639526]; MAPT (IntAct) [PMID 26269332]; MFF (IntAct/BioGRID) [PMID 28514442, 33961781]; NAA80 (BioGRID) [PMID 33961781]; NEK4 (IntAct/BioGRID) [PMID 25798074]; NFKB1 (IntAct) [PMID 25609649]; OPRL1 (BioGRID) [PMID 33961781]; OXER1 (BioGRID) [PMID 31699956]; PARK7 (IntAct) [PMID 29128334].
POTEKP interacts with PDGFRA (BioGRID) [PMID 33961781]; PNMA8A (BioGRID) [PMID 33961781]; PRC1 (BioGRID) [PMID 31586073]; PVT1 (BioGRID) [PMID 31699956]; RAB23 (IntAct/BioGRID) [PMID 28514442]; RBX1 (BioGRID) [PMID 30349055]; RECQL4 (BioGRID) [PMID 29229926]; RNF217 (IntAct/BioGRID) [PMID 28514442, 33961781]; SCML1 (BioGRID) [PMID 33961781]; SDHA (BioGRID) [PMID 33961781]; SOAT1 (IntAct) [PMID 29128334]; SOD1 (IntAct) [PMID 29128334]; TFCP2 (BioGRID) [PMID 31501420]; TNFRSF1B (IntAct) [PMID 14743216]; TXNDC8 (BioGRID) [PMID 33961781]; UCHL5 (BioGRID) [PMID 21800051]; WASHC1 (BioGRID) [PMID 33961781]; WWOX (BioGRID) [PMID 30619736]; YAP1 (BioGRID) [PMID 31501420]; YWHAZ (BioGRID) [PMID 22939629].